GO term: phosphopyruvate hydratase activity
Species: Escherichia coli K-12
Database: Gene Ontology annotations
Description: Catalysis of the reaction: 2-phospho-D-glycerate = phosphoenolpyruvate + H2O.
Identifier: GO:0004634
Synonyms: 2-phospho-D-glycerate-hydrolase activity
Parent terms: is a hydro-lyase activity
Aspect: molecular function
Evidence codes: EXP inferred from experiment; IBA biological aspect of ancestor; IDA direct assay; IEA electronic annotation

Genes annotated directly (1):
- eno (enolase): enables, IDA PMID:11676541; IDA PMID:15236960; EXP PMID:2513001; EXP PMID:30714720; 3 more
